Rolandic epilepsy-paroxysmal exercise-induced dystonia-writer's cramp syndrome
Homo sapiens, Orphanet rare diseases and associated genes

A rare genetic epilepsy syndrome characterized by infantile or childhood onset of focal motor seizures remitting with age, as well as childhood onset of exercise-induced dystonia which often persists into adulthood. Additional reported features include nystagmus and postural tremor of the hands.

Identifier: ORPHA:163727
Parent terms: is a Childhood-onset epilepsy syndrome

Associated genes (1):
- TBC1D24 (TBC1 domain family member 24): disease-causing germline mutation(s), PMID:31257402
